neurodevelopmental disorder with microcephaly, seizures, and cortical atrophy
Homo sapiens, Rat Genome Database disease ontology annotations

An autosomal recessive intellectual developmental disorder characterized by severe global developmental delay with poor motor and intellectual function apparent soon after birth; postnatal progressive microcephaly; and early-onset, frequent, and often intractable seizures that has material basis in homozygous or compound heterozygous mutation in the VARS1 gene on chromosome 6p21.

Identifier: DOID:0070755
Synonyms: NDMSCA; VARS1-related condition
Parent terms: is a autosomal recessive intellectual developmental disorder
Evidence codes: IAGP association of genotype and phenotype

Genes annotated directly (1):
- VARS1 (valyl-tRNA synthetase 1): IAGP from ClinVar; IAGP from OMIM; IAGP from ClinVar PMID:11114335; 3 more
